# PD228317

Organism: Homo sapiens
Source: Probes & Drugs

Targets (5):
- AMPC: biochemical pActivity 5.65
- MAPT (microtubule associated protein tau): biochemical pActivity 4.47
- ALDH1A1 (aldehyde dehydrogenase 1 family member A1): biochemical pActivity 5.8
- FFP: biochemical pActivity 4.35
- LMNA (lamin A/C): biochemical pActivity 4.95
